# primary ciliary dyskinesia 37

Organism: Rattus norvegicus
Source: Rat Genome Database disease ontology annotations
Evidence codes: ISO sequence orthology

A primary ciliary dyskinesia that has material basis in homozygous mutation in the DNAH1 gene on chromosome 3p21.

Genes annotated directly (3):
- Dnah11 (dynein, axonemal, heavy chain 11): ISO from ClinVar PMID:25741868
- Dnah1 (dynein, axonemal, heavy chain 1): ISO from OMIM; ISO from ClinVar PMID:16199547
- Afg2a (AAA ATPase AFG2A): ISO from ClinVar PMID:26299366

Identifier: DOID:0080266
Parent terms: is a primary ciliary dyskinesia
